Organism: Homo sapiens
Source: Enrichr library GO Biological Process 2026
Set type: genes annotated to a Gene Ontology biological process
Resource: http://www.geneontology.org/

Genes (53):
SH2D1B, RPS19, CPT1A, IFNK, SPI1, CFP, KAT5, UBE2K, TRIM41, FPR2, ZDHHC5, CCL5, FADD, STING1, TLR8, POLR3D, POLR3G, RBM47, SLC15A4, NMI, IFNB1, AKIRIN2, LBP, TRIM62, PLA2G5,
ZBP1, RNF185, TASL, ADAM8, DHX9, MAVS, PLSCR2, POLR3C, GBP5, RASGRP4, EREG, RNF220, NLRC5, WNT5A, USP29, IFI35, HLA-E, USP27X, RIOK3, CD1D, ZDHHC4, TRIM6, IKBKE, POLR3B, PLSCR1,
TRIM56, POLR3F, RALB

Set: Positive Regulation of Innate Immune Response (GO:0045089)
